Organism: Mus musculus
Source: Gene Ontology annotations
Aspect: biological process
Further genes annotated only to more specific terms: 1452
Evidence codes: IBA biological aspect of ancestor; IC inferred by curator; IDA direct assay; IEA electronic annotation; IGI genetic interaction; IMP mutant phenotype; ISO sequence orthology; ISS sequence or structural similarity; NAS non-traceable author statement; RCA reviewed computational analysis

Genes annotated directly (100):
- Tradd (TNFRSF1A-associated via death domain): acts upstream of or within, RCA PMID:12819136
- Ank2 (ankyrin 2, brain): acts upstream of or within, RCA PMID:12819136
- Pax2 (paired box 2): involved in, IMP PMID:12435636
- Ift57 (intraflagellar transport 57): acts upstream of or within, ISO PMID:11788820
- Casp6 (caspase 6): acts upstream of or within, RCA PMID:12819136
- Morf4l2 (mortality factor 4 like 2): involved in, NAS PMID:14966270
- Bcl2 (B cell leukemia/lymphoma 2): acts upstream of or within, IGI with Bcl2l11 (occurs in spleen) PMID:15818405; IGI with Bid PMID:8918887 | involved in, IEA
- Thoc1 (THO complex 1): acts upstream of or within, RCA PMID:12819136
- Bag4 (BCL2-associated athanogene 4): acts upstream of or within, RCA PMID:12819136
- Vps72 (vacuolar protein sorting 72): involved in, NAS PMID:14966270
- Gls2 (glutaminase 2 (liver, mitochondrial)): acts upstream of or within, ISO
- Hsp90aa1 (heat shock protein 90, alpha (cytosolic), class A member 1): involved in, ISS; IEA
- Ccnl2 (cyclin L2): involved in, NAS PMID:17516030
- Tnfrsf10b (tumor necrosis factor receptor superfamily, member 10b): acts upstream of or within, RCA PMID:12819136
- Skp2 (S-phase kinase-associated protein 2): acts upstream of or within, ISO PMID:23277542
- Il6 (interleukin 6): acts upstream of or within, IMP PMID:11275690
- Ripk3 (receptor-interacting serine-threonine kinase 3): involved in, IMP PMID:27321907; IMP PMID:27746097; IMP PMID:27917412; IDA PMID:32200799
- Lcmt1 (leucine carboxyl methyltransferase 1): acts upstream of or within, ISO
- Bcl2l13 (BCL2 like 13): acts upstream of or within, RCA PMID:12819136 | involved in, IEA
- Madd (MAP-kinase activating death domain): involved in, IBA; ISO
- Ing3 (inhibitor of growth family, member 3): involved in, NAS PMID:14966270
- Akt1s1 (AKT1 substrate 1): involved in, IDA PMID:16397181
- Alx3 (aristaless-like homeobox 3): acts upstream of or within, IGI with Alx4 (occurs in fronto-nasal process; regulates apoptotic process) PMID:11641221
- Bcl2l12 (BCL2 like 12): acts upstream of or within, RCA PMID:12819136
- Epc1 (enhancer of polycomb homolog 1): involved in, NAS PMID:14966270
- Akt1 (Akt serine/threonine kinase 1): involved in, IDA PMID:18977203
- Bad (BCL2-associated agonist of cell death): acts upstream of or within, IDA PMID:7834748
- Lrp8 (low density lipoprotein receptor-related protein 8, apolipoprotein e receptor): involved in, IMP PMID:29336888
- Gja1 (gap junction protein, alpha 1): involved in, ISS; ISO
- Irak3 (interleukin-1 receptor-associated kinase 3): acts upstream of or within, RCA PMID:12819136
- Frs2 (fibroblast growth factor receptor substrate 2): acts upstream of or within, IMP PMID:23782834
- Yeats4 (YEATS domain containing 4): involved in, NAS PMID:14966270
- Agt (angiotensinogen): acts upstream of or within, IDA (occurs in metanephros) PMID:19404405 | involved in, IBA; ISO
- Alx4 (aristaless-like homeobox 4): acts upstream of or within, IGI with Alx3 (occurs in fronto-nasal process; regulates apoptotic process) PMID:11641221
- Sarm1 (sterile alpha and HEAT/Armadillo motif containing 1): acts upstream of or within, IMP (occurs in hippocampus; regulates apoptotic process) PMID:17724133
- Trrap (transformation/transcription domain-associated protein): involved in, NAS PMID:14966270
- Ep400 (E1A binding protein p400): involved in, NAS PMID:14966270
- Tnfrsf4 (tumor necrosis factor receptor superfamily, member 4): acts upstream of or within, IMP PMID:14730361
- Lrp5 (low density lipoprotein receptor-related protein 5): acts upstream of or within, IMP (occurs in retina blood vessel) PMID:11956231
- Bcl2l14 (BCL2 like 14): acts upstream of or within, RCA PMID:12819136 | involved in, IEA
- Mrgbp (MRG/MORF4L binding protein): involved in, NAS PMID:14966270
- Actl6a (actin-like 6A): involved in, NAS PMID:14966270
- Actb (actin, beta): involved in, NAS PMID:14966270
- Bcl2l11 (BCL2 like 11): acts upstream of or within, IGI with Bcl2 (occurs in spleen) PMID:15818405 | involved in, IEA; ISO
- Birc7 (baculoviral IAP repeat-containing 7): acts upstream of negative effect, ISO
- Dedd2 (death effector domain-containing DNA binding protein 2): acts upstream of or within, RCA PMID:12819136 | involved in, IEA
- Arrb1 (arrestin, beta 1): involved in, IMP PMID:19915011
- Lox (lysyl oxidase): acts upstream of or within, IMP PMID:28538980
- Rln1 (relaxin 1): involved in, IMP PMID:12861045
- Trp53 (transformation related protein 53): acts upstream of or within, ISO | involved in, IBA
- Bid (BH3 interacting domain death agonist): acts upstream of or within, IGI with Bcl2 PMID:8918887 | involved in, IEA
- Malt1 (MALT1 paracaspase): acts upstream of or within, ISO PMID:12819136
- Hip1 (huntingtin interacting protein 1): acts upstream of or within, ISO PMID:11788820 | involved in, IBA
- Mbtd1 (mbt domain containing 1): involved in, NAS PMID:14966270
- Traf2 (TNF receptor-associated factor 2): involved in, IEA; ISS; ISO
- Myc (Myc proto-oncogene, bHLH transcription factor): acts upstream of or within, IDA PMID:12235125; IMP PMID:23277542
- Plk5 (polo like kinase 5): involved in, IMP PMID:21245385; ISO
- Nlrc4 (NLR family, CARD domain containing 4): acts upstream of or within, IMP PMID:15190255 | involved in, IEA
- Tgfb2 (transforming growth factor, beta 2): acts upstream of or within, IMP (occurs in arterial system; regulates apoptotic process) PMID:12393102
- Epc2 (enhancer of polycomb homolog 2): involved in, NAS PMID:14966270
- Snai2 (snail family zinc finger 2): acts upstream of or within, IC PMID:12833143
- Ntf3 (neurotrophin 3): acts upstream of or within, ISO PMID:23954828
- Dmap1 (DNA methyltransferase 1-associated protein 1): involved in, NAS PMID:14966270
- Gli3 (GLI-Kruppel family member GLI3): acts upstream of or within, IMP (occurs in brain) PMID:8026071
- Moap1 (modulator of apoptosis 1): acts upstream of or within, RCA PMID:12819136 | involved in, IBA
- Rara (retinoic acid receptor, alpha): involved in, ISO; IEA
- Igf2r (insulin-like growth factor 2 receptor): involved in, ISO; IEA
- Meaf6 (MYST/Esa1-associated factor 6): involved in, NAS PMID:14966270
- Bag6 (BCL2-associated athanogene 6): acts upstream of or within, RCA PMID:12819136 | involved in, IMP PMID:16287848
- Apoe (apolipoprotein E): involved in, IMP PMID:29336888
- Egr1 (early growth response 1): acts upstream of or within, IMP PMID:23277542
- Esr1 (estrogen receptor 1 (alpha)): acts upstream of or within, IMP (occurs in uterus; regulates apoptotic process) PMID:17901126
- Kpna1 (karyopherin subunit alpha 1): acts upstream of or within, IMP (occurs in skeletal muscle satellite cell) PMID:27434733
- Kat5 (K(lysine) acetyltransferase 5): involved in, NAS PMID:14966270
- Ruvbl1 (RuvB-like AAA ATPase 1): involved in, NAS PMID:14966270
- Msx2 (msh homeobox 2): acts upstream of or within, IDA PMID:18729207
- Fbxo10 (F-box protein 10): involved in, IBA; IEA; ISO
- Pax8 (paired box 8): involved in, IMP PMID:12435636
- Cdk11b (cyclin dependent kinase 11B): involved in, NAS PMID:17516030
- Sdf2l1 (stromal cell-derived factor 2-like 1): acts upstream of or within, ISO PMID:23444373
- Cul7 (cullin 7): acts upstream of or within, RCA PMID:12819136
- Pmaip1 (phorbol-12-myristate-13-acetate-induced protein 1): acts upstream of or within, RCA PMID:12819136
- Ruvbl2 (RuvB-like AAA ATPase 2): involved in, NAS PMID:14966270
- Umodl1 (uromodulin-like 1): acts upstream of or within, IDA (regulates apoptotic process) PMID:23190605
- Creb3 (cAMP responsive element binding protein 3): involved in, ISS; ISO
- Sfrp2 (secreted frizzled-related protein 2): acts upstream of or within, IMP PMID:18729207 | involved in, IEA
- Ccnl1 (cyclin L1): involved in, NAS PMID:17516030
- Creb1 (cAMP responsive element binding protein 1): involved in, ISO; IEA
- Slk (STE20-like kinase): involved in, IBA; IEA; ISO
- Irak2 (interleukin-1 receptor-associated kinase 2): acts upstream of or within, RCA PMID:12819136
- Rassf6 (Ras association (RalGDS/AF-6) domain family member 6): involved in, IDA PMID:17404571
- Gsk3b (glycogen synthase kinase 3 beta): involved in, IMP PMID:12154096
- Bax (BCL2-associated X protein): involved in, IMP PMID:33712461; IEA; ISO
- Pycard (PYD and CARD domain containing): acts upstream of or within, IMP PMID:15190255 | involved in, IEA
- Brd8 (bromodomain containing 8): involved in, NAS PMID:14966270
- Morf4l1 (mortality factor 4 like 1): involved in, NAS PMID:14966270
- Mir290a (microRNA 290a): acts upstream of or within, IGI with Mir292 PMID:21573140; IGI with Mir293 PMID:21573140; IGI with Mir294 PMID:21573140; IGI with Mir295 PMID:21573140
- Wrn (Werner syndrome RecQ like helicase): acts upstream of or within, ISO
- Acvr1c (activin A receptor, type IC): involved in, ISS; ISO
- Ctnnb1 (catenin beta 1): acts upstream of or within, IMP (regulates apoptotic process) PMID:20043884

Genes annotated directly: involved in, IEA; ISO (16):
Hs1bp3, Bcl2l2, Rps3, Prdx2, Nae1, Trim24, Birc3, Cited1, Bcl3, Tardbp, Mcl1, Khdrbs1, Cxcl10, Birc2, Bcl2l1, Phlpp1

Genes annotated directly: involved in, IEA (67):
- Agtr2 (angiotensin II receptor, type 2)
- Apaf1
- Atf4 (activating transcription factor 4)
- Atf5 (activating transcription factor 5)
- Atg7 (autophagy related 7)
- Bak1 (BCL2-antagonist/killer 1)
- Bcl10 (B cell leukemia/lymphoma 10)
- Bcl2a1a (B cell leukemia/lymphoma 2 related protein A1a)
- Bcl2a1b (B cell leukemia/lymphoma 2 related protein A1b)
- Bcl2a1c (B cell leukemia/lymphoma 2 related protein A1c)
- Bcl2a1d (B cell leukemia/lymphoma 2 related protein A1d)
- Bcl2l10 (Bcl2-like 10)
- Bcl2l15 (BCLl2-like 15)
- Bcl6 (B cell leukemia/lymphoma 6)
- Bok (BCL2-related ovarian killer)
- Caap1 (caspase activity and apoptosis inhibitor 1)
- Card10 (caspase recruitment domain family, member 10)
- Card11 (caspase recruitment domain family, member 11)
- Card14 (caspase recruitment domain family, member 14)
- Card6 (caspase recruitment domain family, member 6)
- Card9 (caspase recruitment domain family, member 9)
- Casp1 (caspase 1)
- Casp12 (caspase 12)
- Casp2 (caspase 2)
- Casp4 (caspase 4, apoptosis-related cysteine peptidase)
- Casp8 (caspase 8)
- Casp9 (caspase 9)
- Cflar (CASP8 and FADD-like apoptosis regulator)
- Cradd (CASP2 and RIPK1 domain containing adaptor with death domain)
- Dapk1 (death associated protein kinase 1)
- Dedd (death effector domain-containing)
- Dffa (DNA fragmentation factor, alpha subunit)
- Dlg5 (discs large MAGUK scaffold protein 5)
- Fadd (Fas associated via death domain)
- Fate1 (fetal and adult testis expressed 1)
- Fgfr1 (fibroblast growth factor receptor 1)
- Fgfr2 (fibroblast growth factor receptor 2)
- Fgfr3 (fibroblast growth factor receptor 3)
- Hnrnpk (heterogeneous nuclear ribonucleoprotein K)
- Hrk (harakiri, BCL2 interacting protein (contains only BH3 domain))
- Lrp6 (low density lipoprotein receptor-related protein 6)
- Nlrp1a (NLR family, pyrin domain containing 1A)
- Nlrp1b (NLR family, pyrin domain containing 1B)
- Nod1 (nucleotide-binding oligomerization domain containing 1)
- Nod2 (nucleotide-binding oligomerization domain containing 2)
- Nol3 (nucleolar protein 3 (apoptosis repressor with CARD domain))
- Notch1 (notch 1)
- Notch2 (notch 2)
- Nr4a1 (nuclear receptor subfamily 4, group A, member 1)
- Nr4a2 (nuclear receptor subfamily 4, group A, member 2)
- Nr4a3 (nuclear receptor subfamily 4, group A, member 3)
- Pea15a (proliferation and apoptosis adaptor protein 15A)
- Ppp1r13b (protein phosphatase 1, regulatory subunit 13B)
- Ripk2 (receptor (TNFRSF)-interacting serine-threonine kinase 2)
- Sirt2 (sirtuin 2)
- Sphk1 (sphingosine kinase 1)
- Sphk2 (sphingosine kinase 2)
- Tnfaip8 (tumor necrosis factor, alpha-induced protein 8)
- Tnfaip8l1 (tumor necrosis factor, alpha-induced protein 8-like 1)
- Tnfaip8l2 (tumor necrosis factor, alpha-induced protein 8-like 2)
- Tnfaip8l3 (tumor necrosis factor, alpha-induced protein 8-like 3)
- Traf1 (TNF receptor-associated factor 1)
- Traf3 (TNF receptor-associated factor 3)
- Traf4 (TNF receptor associated factor 4)
- Traf5 (TNF receptor-associated factor 5)
- Traf6 (TNF receptor-associated factor 6)
- Trp53bp2 (transformation related protein 53 binding protein 2)

Genes annotated directly: involved in, ISS; IEA; ISO (18):
- Acer2 (alkaline ceramidase 2)
- Alpk2 (alpha-kinase 2)
- Apex1 (apurinic/apyrimidinic endonuclease 1)
- Ddx42 (DEAD box helicase 42)
- Ikzf3 (IKAROS family zinc finger 3)
- Irf3 (interferon regulatory factor 3)
- Nf2 (neurofibromin 2)
- Nop53 (NOP53 ribosome biogenesis factor)
- Plscr3 (phospholipid scramblase 3)
- Rbm25 (RNA binding motif protein 25)
- Rsl1d1 (ribosomal L1 domain containing 1)
- Rtkn (rhotekin)
- Sirt1 (sirtuin 1)
- Stk26 (serine/threonine kinase 26)
- Tgm2 (transglutaminase 2, C polypeptide)
- Tomm70a (translocase of outer mitochondrial membrane 70A)
- Tox3 (TOX high mobility group box family member 3)
- Zbtb7a (zinc finger and BTB domain containing 7a)

Genes annotated directly: involved in, IBA (17):
- Anp32a (acidic nuclear phosphoprotein 32 family member A)
- Anp32b (acidic nuclear phosphoprotein 32 family member B)
- Anp32e (acidic nuclear phosphoprotein 32 family member E)
- Clu (clusterin)
- Hip1r (huntingtin interacting protein 1 related)
- Jak2 (Janus kinase 2)
- Jak3 (Janus kinase 3)
- Pink1 (PTEN induced putative kinase 1)
- Trp63 (transformation related protein 63)
- Trp73 (transformation related protein 73)
- Usp17la (ubiquitin specific peptidase 17-like A)
- Usp17lb (ubiquitin specific peptidase 17-like B)
- Usp17lc (ubiquitin specific peptidase 17-like C)
- Usp17ld (ubiquitin specific peptidase 17-like D)
- Usp17le (ubiquitin specific peptidase 17-like E)
- Usp36 (ubiquitin specific peptidase 36)
- Usp42 (ubiquitin specific peptidase 42)

Genes annotated directly: involved in, ISO (10):
Actn4, Bik, Brms1, Ets1, Fas, Pdcd5, Ppif, Sell, Serbp1, Tnfrsf1a

Genes annotated directly: acts upstream of negative effect, ISO | involved in, IBA (5):
Naip2 Naip7 Naip5 Naip1 Naip6

Shown not to apply (1):
Fank1

Complexes and other annotated entities (3):
- Cyclin L2-CDK11B(p58) complex: involved in, NAS PMID:17516030
- NuA4 histone acetyltransferase complex: involved in, NAS PMID:14966270
- Cyclin L1-CDK11B(p58) complex: involved in, NAS PMID:17516030

GO term: regulation of apoptotic process
Any process that modulates the occurrence or rate of cell death by apoptotic process.
Identifier: GO:0042981
Parent terms: is a regulation of programmed cell death
Regulates: regulates apoptotic process
Child terms with annotated genes: regulation of muscle cell apoptotic process (120); regulation of myeloid cell apoptotic process (33); regulation of glial cell apoptotic process (18); positive regulation of apoptotic process (666); negative regulation of apoptotic process (1064); regulation of neuron apoptotic process (341); regulation of apoptosis involved in tissue homeostasis (2); regulation of apoptotic process in bone marrow cell (6); regulation of compound eye retinal cell apoptotic process (1); regulation of epithelial cell apoptotic process (57); regulation of myofibroblast cell apoptotic process (2); regulation of fat cell apoptotic process (2); regulation of apoptotic process involved in development (15); regulation of leukocyte apoptotic process (113); regulation of anoikis (22); regulation of fibroblast apoptotic process (19); regulation of endothelial cell apoptotic process (58); regulation of mesenchymal cell apoptotic process (15); regulation of apoptotic signaling pathway (441)
